GO term: female germ-line sex determination
Species: Danio rerio
Database: Gene Ontology annotations
Description: The determination of sex and sexual phenotype in a female organism's germ line.
Identifier: GO:0019099
Synonyms: sex determination, female germ-line determination
Parent terms: is a primary sex determination, germ-line; is a germ-line sex determination; is a female sex determination
Aspect: biological process
Evidence codes: IMP mutant phenotype

Genes annotated directly (1):
- cyp19a1a (cytochrome P450 family 19 subfamily A member 1a): acts upstream of or within, IMP PMID:28575219
